# Reactive Hypoglycemia

Organism: Homo sapiens
Source: Enrichr library GeDiPNet 2023
Set type: genes associated with a disease
Resource: http://gedipnet.bicnirrh.res.in/

Genes (14):
ALDOB, CACNA1C, GLUD1, GSR, HNF1A, IGF2, IL1B, INS, MEN1, PCSK1, PPARA, SERPINA1, SOD2, TNF
